GO term: positive regulation of intralumenal vesicle formation
Species: Mus musculus
Database: Gene Ontology annotations
Description: Any process that activates or increases the frequency, rate or extent of intralumenal vesicle formation.
Identifier: GO:1905367
Synonyms: positive regulation of endosome membrane budding; up regulation of endosome membrane budding; up regulation of intralumenal vesicle formation; up-regulation of endosome membrane budding; up-regulation of intralumenal vesicle formation; upregulation of endosome membrane budding
Parent terms: is a positive regulation of transport; is a positive regulation of endosome organization; is a regulation of intralumenal vesicle formation
Regulates: positively regulates intralumenal vesicle formation
Aspect: biological process
Evidence codes: IEA electronic annotation; IMP mutant phenotype; ISO sequence orthology

Genes annotated directly (2):
- Pld3 (phospholipase D family member 3): involved in, IMP PMID:39423811; IEA; ISO
- Pld4 (phospholipase D family member 4): involved in, IMP PMID:39423811; IEA
